Organism: Drosophila melanogaster
Source: FlyEnrichr library GO Biological Process 2018
Set type: genes annotated to a Gene Ontology biological process

Genes (25):
Apc2 ari-1 ari-2 Axn CG12362 CG32369 CG33144 CG44271 CkIalpha cort Cul1 dco gcl park PI31 Pomp Roc1a sgg SkpA slmb TER94 trbl Ubc6 Ufd1 wds

Gene set: positive regulation of proteasomal ubiquitin-dependent protein catabolic process (GO:0032436)
